PE(P-18:0/14:0)
Homo sapiens, Harmonizome dataset HMDB Metabolites of Enzymes

Link: http://www.hmdb.ca/metabolites/HMDB11368
Set type: metabolite
Association: protein-metabolite associations by manual literature curation
Measurement: association by literature curation

Genes (30):
ATP10B, ATP11C, PLSCR2, PLTP, ATP10D, PLD1, PISD, PLSCR1, ATP8B4, ABHD4, PLD4, ATP8A2, ATP10A, PLSCR3, CEPT1, SELENOI, ATP8A1, ATP11B, ATP9A, ATP11A, NAPEPLD, PLD3, ATP8B3, PEBP1, PLD2,
PLSCR4, PEBP4, ATP8B2, ATP8B1, PLSCR5
